Organism: Homo sapiens
Source: ChEA3 tissue library, lung
Content: genes co-expressed with the factor in samples of this tissue

Co-expressed genes (300):
MTCO1P2, MAU2, BCLAF3, P3H4, DHX8, KLHL42, LTB4R2, AKAP10, JAKMIP3, SOCS7, RP11-33O4.2, ZNF580, BNIP3P1, RP11-257K9.8, CEACAM19, FBXL18, AGMAT, FITM2, PLA2G2C, ANKLE2, ANKRD23, PTPN23, HDAC4, QPCTL, RPL7AP10,
MRPS5, RETREG2, HSPE1P27, SLC4A1APP1, PIWIL2, PLEKHG2, EID3, SPDYE10, B3GALNT2, AACS, FOXF1, SLC35D1, IRS1, AP4E1, NUCLEOLINP1, MAGEB3, RP11-461G12.2, NDST4, CD160, DDX51, CIBAR1P2, GPATCH8, PHF12, ZNF774, CTD-2014N11.1,
CRTC1, PCF11, TUSC3, CYB5R2, RP11-198M15.1, DIP2C, RNF222, AC005176.2, ZNF283, ARHGAP17, TRIM56, TMEM51, NSUN3, TRAPPC12, SSX7, SLC35G5, BICRA, SEMA5A, DMWD, ERVMER34-1, TCP11L1, HNRNPA3P5, PHRF1, RPL9P28, DGKA,
SETD1A, TMED5, RAB11FIP1P1, RP11-176H8.1, DHX34, IHO1, LRRC37A3, ZNF646, MSH5, TCEA2, GPR135, AGFG1, ALDH16A1, DNAJC27, RPUSD2, NPLOC4, EI24, SVOP, NAIF1, NEK2, IAPP, FLVCR1, TEX11, RP5-1198O20.5, DYDC1,
ZYG11B, AC093698.1, CBX4, RP11-274B21.1, DUXAP7, ZNF507, CAPRIN2, PTAR1, SMG1P3, MNT, PDE7B, CTD-2010I16.1, DENND1A, RNF111, ABCC1, SYNGR1, CDAN1, HS3ST3A1, MYO18A, ZZEF1, KANSL1, PAPPA, NOM1, ANKS3, AP000347.2,
DNM1, RPTOR, KDM2B, IGF1R, CACNB3, GLRA3, METTL15, RPL35P5, KLB, CYP4F3, KRABD3, ZNF629, ZNF518B, ELOVL5, RP11-691N7.6, SPDYE16, ENTREP3, COPZ2, RIC3, TIGD5, FBXW8, UBR4, RP11-291L22.9, POLR3A, TTPAL,
ZNF324, RPL32P3, DOCK5, ABCC2, BDKRB2, SLC26A1, KLC1, PIGG, NDUFA7, NUMBL, CNOT4, POLR1A, AC004129.9, TRPM7, HNRNPA1P3, CA14, PMPCA, RHOG, CDIN1, FSD1L, RBM33, RINT1, ODCP, FGFR1, LRCH3,
DUSP8P5, NSMCE1, WDR73, ZNF783, NCOR1, DCLK2, YPEL1, RP11-864N7.2, PSMD10P1, SMG1P5, RP11-568K15.1, FAM86EP, BIRC6, LIG3, AJM1, PACS2, RABL2B, ALMS1, APAF1, TAS2R3, RP11-804M7.1, MAMDC4, CDH7, NISCH, RP11-385D13.1,
ZNF398, TCF25, ABCG5, TRRAP, GAREM2, SIK3, CKAP4, RP11-730A19.5, UCHL1, TRAPPC10, VWC2, MTCL1, CLDN20, MARCKSL1P1, POM121C, DNAH17, AKR1C2, CLIP3, MLXIPL, CTD-2192J16.17, BCAS3, NFAT5, RP4-701O16.5, ZNF530, AC018463.4,
ZNF235, RPL24P2, HERC4, PLD1, FAM193A, TAS2R50, GPN2, THADA, PKD2L2, FSCN2, RP11-274J7.3, AC025335.1, ATG2A, RP11-274B21.3, RP11-188C12.2, EME2, MGC2752, ZNF282, TSEN2, FHIP2A, RP11-157G21.2, RP3-407E4.4, STARD13, SPRN, PDE8A,
GOLGA3, ADAMTS10, PMM2, SIX5, SPDYE11, SF3A3P1, ANKRD16, KARS1P3, SMG1, CASTOR3P, AC073109.2, PCYOX1, IRGQ, TMEM213, SRP72P2, UROS, RP11-627K11.1, INVS, HNRNPA1P49, TRAPPC14, SMG6, NPIPB9, ZNF101, AC003989.4, ZDBF2,
PDE4D, AC009302.2, SETD5, HECTD4, ZNF592, NINL, NID2, LHX4, PTGR1, ZNF142, SLC7A11, SLC36A1, MAP2K2, KIAA0319, ZNF207, AKR1C1, GPX6, SLC35E2A, RP11-470B22.1, CALU, USP35, KLHL11, KDM5A, PHF20L1, KYNU

Transcription factor: ZNF746 (zinc finger protein 746)
